Organism: Homo sapiens
Source: TFLink, small- and large-scale evidence

Targets (165):
DPY19L4 MRPS31 ADAP1 STX16-NPEPL1 PKM BRWD1 CDC123 B4GALT7 LSG1 ZER1 KAT6A CSNK1G2 CYP3A43 KCTD10 HIRA GNPTG SMG8 EIF2D UTP3 RBBP8 ALG5 GBA1 MT-ND4L NT5C2 KDM5A
NOP16 SLC44A1 STX16 PHF7 TIMM9 CIPC NOXA1 TVP23B ALDH3B2 MAPDA HARBI1 CLASP1 NDUFS3 TMC1 UBE3B KANSL1 RBBP5 LRP6 ESRP2 TUBGCP3 SSBP2 GLMP SLC39A3 TBL3 GRHL2
MPLKIP GARS1 SLC45A4 ZNF554 NCBP2AS2 ZMPSTE24 RHPN2 RPL26L1 KMT2A SLC33A1 DUSP1 SMARCD2 EXOSC8 RBM28 MT-ND4 UPK3BL1 HSPB9 CLDN4 DHX8 NUF2 SSBP1 MTF2 GTF2H4 KAT2A VTI1A
PLCB1 ADNP RGS5 STX18 TNRC18 MT-CYB PRPF31 TMPRSS11F POLR2J3 PCYT1A RPL23 LMNB1 CAMTA2 TOR1AIP1 NCBP3 TMEM79 CDR2L CENPU CRACDL MCF2L2 CDK11A SLC35B1 MTOR NCBP2 KCTD5
DDX11 ALG10B NDUFS7 ADPRHL1 SFSWAP ATP2B4 MT-ND6 SNRPD1 WDR31 IPO4 ATPAF1 ATG13 COX16 TFPT MRPL40 KBTBD6 SUGCT ISY1 UQCC6 BAP1 LRRC37A3 MKRN2 TEX38 NKAP ARHGEF12
C19orf48P KIAA0586 VARS2 MAN2C1 TMEM242 TARS2 ZDHHC6 LMAN2 RPL37 CDH26 TATDN3 SIRT4 VPS51 NSL1 EXD3 POFUT3 P4HB DCP1A TSR3 RBBP8NL PRKCD RTKN2 NSFL1C SNRNP35 AAAS
NEK9 MT-ND3 INTS5 USPL1 KBTBD4 WDR11 HMGB1 NUDT5 NUTM1 MICAL3 SYT7 TDRD7 FYCO1 SMG5 NOP10

Transcription factor: WDHD1 (WD repeat and HMG-box DNA binding protein 1)
